Organism: Drosophila melanogaster
Source: Alliance of Genome Resources disease annotations
Evidence codes: IEA electronic annotation

Associated genes (1):
- CG14613 (uncharacterized protein): implicated via orthology, IEA based on MIMS1 (Hsa)

Disease: spondyloepimetaphyseal dysplasia with tracheal stenosis and ectodermal dysplasia
A spondyloepimetaphyseal dysplasia characterized by short stature, a general delay in bone maturation and epiphyseal ossification, and features suggestive of ectodermal dysplasia, including conical teeth and/or early tooth decay and sparse hair, that has material basis in homozygous or compound heterozygous mutation in the MIMS1 gene on chromosome 18p11.
Identifier: DOID:0070824
Synonyms: SEMDTSED
Parent terms: is a autosomal recessive disease; is a spondyloepimetaphyseal dysplasia; is a ectodermal dysplasia; is a tracheal stenosis
